# Clostridium Difficile Infection

Organism: Homo sapiens
Source: Harmonizome dataset DisGeNET Gene-Disease Associations
Set type: disease
Association: gene-disease associations curated from genetic association studies
Measurement: genetic association by data aggregation from genome-wide association and other genetic association studies

Genes (56):
- IL22 (interleukin 22)
- CXCL8 (C-X-C motif chemokine ligand 8)
- TAB3 (TGF-beta activated kinase 1 (MAP3K7) binding protein 3)
- UGDH (UDP-glucose 6-dehydrogenase)
- GLUD1 (glutamate dehydrogenase 1)
- ANKRD27 (ankyrin repeat domain 27)
- ABR (ABR activator of RhoGEF and GTPase)
- NAPSA (napsin A aspartic peptidase)
- A1CF (APOBEC1 complementation factor)
- CCL3 (C-C motif chemokine ligand 3)
- IL33 (interleukin 33)
- XPR1 (xenotropic and polytropic retrovirus receptor 1)
- MAX (MYC associated transcriptional regulator X)
- AGA (aspartylglucosaminidase)
- CRYL1 (crystallin lambda 1)
- G6PD (glucose-6-phosphate dehydrogenase)
- ATP4A (ATPase H+/K+ transporting subunit alpha)
- FYN (FYN proto-oncogene, Src family tyrosine kinase)
- CXCL10 (C-X-C motif chemokine ligand 10)
- IKZF1 (IKAROS family zinc finger 1)
- CACNG4 (calcium voltage-gated channel auxiliary subunit gamma 4)
- LEPR (leptin receptor)
- ATP12A (ATPase H+/K+ transporting non-gastric alpha2 subunit)
- ALAS2 (5'-aminolevulinate synthase 2)
- NT5C2 (5'-nucleotidase, cytosolic II)
- ARK2C (arkadia (RNF111) C-terminal like ring finger ubiquitin ligase 2C)
- GZMM (granzyme M)
- IFNG (interferon gamma)
- NCKAP1 (NCK associated protein 1)
- AZI2 (5-azacytidine induced 2)
- ACOT8 (acyl-CoA thioesterase 8)
- ROPN1L (rhophilin associated tail protein 1 like)
- CDKN3 (cyclin dependent kinase inhibitor 3)
- ASIP (agouti signaling protein)
- ARSB (arylsulfatase B)
- ACAD8 (acyl-CoA dehydrogenase family member 8)
- UBL4A (ubiquitin like 4A)
- ATG5 (autophagy related 5)
- IL4 (interleukin 4)
- NAP1L1 (nucleosome assembly protein 1 like 1)
- H6PD (hexose-6-phosphate dehydrogenase/glucose 1-dehydrogenase)
- ASPM (assembly factor for spindle microtubules)
- TSPYL2 (TSPY like 2)
- MIF (macrophage migration inhibitory factor)
- SLC9A3 (solute carrier family 9 member A3)
- ASPA (aspartoacylase)
- SYNM (synemin)
- MTFMT (mitochondrial methionyl-tRNA formyltransferase)
- C3 (complement C3)
- SLC9A6 (solute carrier family 9 member A6)
- CDAN1 (codanin 1)
- MAP3K8 (mitogen-activated protein kinase kinase kinase 8)
- TRMO (tRNA methyltransferase O)
- NAA25 (N-alpha-acetyltransferase 25, NatB auxiliary subunit)
- TGFBI (transforming growth factor beta induced)
- SUMF2 (sulfatase modifying factor 2)

Link: https://www.disgenet.org/browser/0/1/0/C0343386
